# positive regulation of endopeptidase activity

Organism: Homo sapiens
Source: Gene Ontology annotations
Aspect: biological process
Evidence codes: IDA direct assay; IMP mutant phenotype

Any process that increases the frequency, rate or extent of endopeptidase activity, the endohydrolysis of peptide bonds within proteins.

Genes annotated directly (3):
- PSENEN (presenilin enhancer, gamma-secretase subunit): involved in, IMP (has input gamma-secretase complex) PMID:12660785
- PRELID1 (PRELI domain containing 1): involved in, IDA PMID:18945965
- VSIR (V-set immunoregulatory receptor): involved in, IDA (has input MMP14) PMID:20666777

Further genes annotated to more specific terms (3):
CR1, SEMG1, SEMG2

Identifier: GO:0010950
Parent terms: is a positive regulation of peptidase activity; is a regulation of endopeptidase activity
Child terms with annotated genes: positive regulation of serine-type endopeptidase activity (3)
